ULK3 (Homo sapiens): relations recorded in curated interaction databases

ULK3 interacts with AIP (IntAct/BioGRID) [PMID 26186194, 28514442, 32707033, 33961781]; BCAN (IntAct/BioGRID) [PMID 26186194, 28514442]; BIRC2 (IntAct/BioGRID) [PMID 30561431]; CBX3 (IntAct/BioGRID) [PMID 32707033]; CBX5 (IntAct/BioGRID) [PMID 32707033]; CCT2 (IntAct/BioGRID) [PMID 32707033]; CCT3 (IntAct/BioGRID) [PMID 32707033]; CCT4 (IntAct/BioGRID) [PMID 32707033]; CCT5 (IntAct/BioGRID) [PMID 32707033]; CCT7 (IntAct/BioGRID) [PMID 32707033]; CCT8 (IntAct/BioGRID) [PMID 32707033]; CDC37 (IntAct/BioGRID) [PMID 25036637, 26186194, 32707033]; CEP192 (BioGRID) [PMID 36736316]; CFTR (IntAct) [PMID 35156780]; CLTA (IntAct/BioGRID) [PMID 30021884]; DEK (IntAct/BioGRID) [PMID 32707033]; FADD (IntAct/BioGRID) [PMID 30561431]; FKBP5 (IntAct/BioGRID) [PMID 26186194, 28514442, 32707033, 33961781]; GAPDHS (BioGRID) [PMID 33961781]; GOLGB1 (IntAct/BioGRID) [PMID 30021884]; GTF2IRD1 (BioGRID) [PMID 33961781]; H2AC20 (IntAct/BioGRID) [PMID 32707033]; H2AZ1 (IntAct/BioGRID) [PMID 32707033]; HDAC2 (BioGRID) [PMID 35271311]; HSP90AA1 (IntAct/BioGRID) [PMID 32707033].
ULK3 interacts with HSP90AB1 (IntAct/BioGRID) [PMID 32707033]; HSP90AB4P (IntAct/BioGRID) [PMID 32707033]; ISG15 (BioGRID) [PMID 34599178]; MKI67 (BioGRID) [PMID 35271311]; NUP210 (BioGRID) [PMID 35271311]; NXF1 (BioGRID) [PMID 22658674]; PLEKHA4 (BioGRID) [PMID 31091453]; RACK1 (IntAct/BioGRID) [PMID 32707033]; RBCK1 (IntAct/BioGRID) [PMID 30561431]; RCBTB2 (BioGRID) [PMID 35271311]; RCL1 (BioGRID) [PMID 35271311]; SHARPIN (IntAct/BioGRID) [PMID 30561431]; SNRPA (IntAct/BioGRID) [PMID 32707033]; SNRPC (IntAct/BioGRID) [PMID 32707033]; SPTBN1 (BioGRID) [PMID 35271311]; TANK (IntAct/BioGRID) [PMID 30561431]; TCP1 (IntAct/BioGRID) [PMID 32707033]; TNIP1 (IntAct/BioGRID) [PMID 30561431]; TNIP2 (IntAct/BioGRID) [PMID 30561431]; TOP2A (IntAct/BioGRID) [PMID 32707033]; TP53 (IntAct/BioGRID) [PMID 32707033]; TPR (BioGRID) [PMID 35271311]; TRADD (IntAct/BioGRID) [PMID 30561431]; TRAF2 (IntAct/BioGRID) [PMID 30561431]; U2AF2 (IntAct/BioGRID) [PMID 32707033].
ULK3 interacts with VCP (BioGRID) [PMID 23383273]; WDR82 (BioGRID) [PMID 22939629]; YWHAB (BioGRID) [PMID 36736316]; YWHAE (BioGRID) [PMID 36736316]; YWHAG (BioGRID) [PMID 36736316]; YWHAZ (BioGRID) [PMID 36736316].